Organism: Rattus norvegicus
Source: Gene Ontology annotations
Aspect: molecular function
Evidence codes: IEA electronic annotation; ISO sequence orthology

Genes annotated directly (2):
- Tiparp (TCDD-inducible poly(ADP-ribose) polymerase): enables, IEA; ISO
- Parp6 (poly (ADP-ribose) polymerase family, member 6): enables, IEA; ISO

Genes annotated directly: enables, ISO (4):
Parp11, Parp12, Parp8, Sirt4

GO term: NAD+-protein-cysteine ADP-ribosyltransferase activity
Catalysis of the reaction: L-cysteinyl-[protein] + NAD+ = H+ + nicotinamide + S-(ADP-D-ribosyl)-L-cysteinyl-[protein].
Identifier: GO:0140803
Parent terms: is a NAD+-protein mono-ADP-ribosyltransferase activity
